Factor: GRHL2 (grainyhead like transcription factor 2)
Organism: Homo sapiens
Source: GTRD 20.06 (part 3 of 5)
Method: at least one ChIP-seq meta-cluster of the factor in the promoter, -1000 to +100 bp from the transcription start site

Bound genes, continued:
LRATD1 ENSG00000258897 ENSG00000265257 GPBAR1 AC127521.1 ZNF558 ENSG00000266865 FAM53A FARS2-AS2 ERO1A ZMAT3 INGX KANK3 LRCH3 SIN3B ARL11 ZC3H10 MIR4522 FGF1 HDHD5-AS1 LRRC8A SRCAP-AS1 TRPV2 CRYBG1 C4orf33
GKAP1 STEAP2 ZSWIM7 SETD2 AC090587.2 ZNF844 AC079790.1 DPP8 SLC25A23 COL6A4P1 PEX6 ENSG00000258256 CHRNE GOLGB1 KDF1 TEAD1 RFXANK PLEKHA2 EGFR DLG4 JARID2 ENSG00000233028 RAVER1 SNORD38A PRIM1
NR4A3 RGS9 COMMD9 MID1 ENSG00000262304 MTCO1P14 IFNLR1 LINC01356 MRPL52 MRPS22 ENSG00000239995 AKAP1-DT SDAD1 ELMO2P1 CIBAR1-DT COXFA4 AC133552.5 LINC00652 TAS1R1 POLR3H BANF1 MBNL2 OSGIN2 GASK1B FAAP100
DNAH5 MLLT3 ENSG00000259474 ETV4 FBXO5 PCNX3 AC020922.4 NUDT13 EEFSEC PLXDC2 SNHG32 PKHD1 RN7SKP38 ENSG00000275944 BMPR2 GRHL2-DT ALPP MRGBP NGLY1 APBA1 C8orf58 HDIP1 GOLT1B ZNF160 ENSG00000226200
GDPD5 VSIG10 MIR298 AP001596.1 LOC101927825 TRIT1 ALG1L9P ZNF25 ZFPM2 CLSPN PUS7L TWF1 PARP14 ZNF75A UBE2V1 VPS50 RAB11FIP2 EBF4 FGFR2 ENSG00000215483 AC110058.1 ABHD17A ANKRD17-DT ZNF507 AQP3
HAPSTR1 DDX11L10 RBM39 CD109 ENSG00000254140 COMMD6 ENSG00000260806 ENSG00000224260 PIP5K1A ENSG00000250825 GPR39 KCNG1 DUX4 STAT2 AC044839.2 MZT2A DMRTC2 ENSG00000259418 CTIF ANP32A WEE2-AS1 COL9A2 AC126118.1 BCYRN1 BTN2A2
LOC105370024 TCF12 AC005034.2 LRIG1 DTWD2 MOK NARS1 ACTG1 ENSG00000264070 PIR CCDC86P2 SPAG16 SLC14A1 AVPI1 ANO7 EXOC6 ACTL6A A2ML1 TYRP1 RNU6-826P TSC22D3 PTPRC-AS1 AC025766.1 ZPR1 DSP-AS1
AP1M1 EPC1 FLVCR1-DT FBXO16 RBBP7 COL22A1 SNRPF-DT RNF146 DUS1L AC068492.1 KRCC1 SUOX LRRC51 ENSG00000280138 BAHCC1 KRT19 NF1 ADCY6-DT DGUOK-AS1 ENSG00000277563 ACRV1 NOD1 AC008572.1 SYCE3 ZRANB3
CAPN15 TAF1B NDUFS8 ENSG00000273341 PEBP1 KXD1 RPPH1 ENSG00000267348 CIP2A CDPF1 TECPR1 YKT6 ARHGAP18 ENSG00000259354 RPL7AP26 ABL1 PPP1R37 SMARCA2 LRRN4 TRMT13 PEX11A NRXN1 ZNF581 NPTN RPL28
ENSG00000235280 LINC02944 PRPSAP1 ATG16L1 GINM1 MIR4519 FAM53B LOC101926907 OPRK1 INTS8 FMO4 TLE4 ERCC3 PDCD10 SDF2L1 MIR4458HG MPRIP PNPO SFXN4 SLF2 LRRC37A5P NOL9 AAMDC NLK TUBA3FP
ENSG00000246263 LOC105370489 UBE2H LINC01637 LINC01569 ENSG00000278050 THOC7 TMEM9B ATP5MC2 TAF12 SNRPA ENSG00000258476 GIPR CHMP4C PTPN14 RDM1 DDIT4 ENSG00000280530 VWA3B TRAPPC2 TM7SF2 LOC112267969 MARVELD1 ZNF32 NHSL3
ENSG00000231909 TMTC4 SMCR8 GPAT4 ENSG00000282995 TBC1D8 SEMA5A CDC42EP3 ENSG00000281039 ENSG00000255207 MKNK1 SNX30-DT DPCD GK5 NDUFB8P2 RAET1K NECAP1 ENSG00000279255 FBXO42 AC110769.2 LRRC63 AL160006.1 CYP11A1 ASTE1 PHF1
MAGI3 TRPV3 CNIH2 LINC01013 ENSG00000260081 BLOC1S3 AC091053.1 UBE2A RYK ENSG00000251151 LINC01484 POGLUT3 C6orf141 STK4-DT ATXN2 AL023693.1 LOC101929536 STAG1-DT EEF2KMT ENSG00000258072 NAA15 FERMT3 CHN1 AP000781.1 NFIB
ENSG00000267751 CORO1A PAX6 TUBG1 AC104534.1 TRIM32 MAST4 AC243967.3 UTRN MOB3A SHPRH TTPA SH2D3C CFAP276 GHET1 GCSAM DENND4C VASP ENSG00000258957 ZNG1E ZNF511-PRAP1 GMNC ENSG00000275942 HSPA4 PWWP3A
NUDT18 STRADA PLA2G4B AC084116.1 RNU1-47P ERLN ENSG00000253395 DAP-DT TIAM1 HDHD3 PLEKHM1 PYGB PKMYT1 USPL1 FYRD1 RHBDF2 ENKD1 PNMT CASP7 TRAJ23 MRPS15 SGMS2 AACS GJC2 PAX8-AS1
ENSG00000225981 ASXL2 AC103724.3 OGFOD3 SAR1A SDAD1P1 AKAP3 KHDC4 TIMM8A CLNS1A PRELID3A TADA2A GPR137 ENSG00000178636 AC016405.1 MFSD1 HSPA1B BRD3OS CFAP92 MED20 PLD2 HECTD4 AC005625.1 DOCK9 NEDD4
TSPYL5 NUDT16-DT VCL ADAM28 TMUB1 PLA2G2A GTF3C2-AS2 OGDHL AC106822.1 AMN1-AS1 SCAPER FAM181A ATP13A5 ENSG00000260608 TMEM14A NMD3 SOX15 EIF3H STOM ZNF189 RANBP1 ERGIC1 AC015912.3 NOL6 RAD21
C2orf15 DOCK10 MCMBP ZNF639 AL683887.1 DCTD HACD1 AC022596.2 FOXA1 AC104123.1 IFT20 ZNF26 DAP GARRE1 EPHA7 ATP5PD PES1 CCDC28A PLCG1-AS1 SOX12 ENSG00000227706 SPIN2B AGPS ENSG00000257878 CYP1A1
POMT2 SFT2D1 SLIRP RBSN AGPAT1 ENSG00000244652 AL035416.1 ADPRM RUVBL1 CPNE4 ENSG00000259522 H2BC8 ZNF16 OSER1 FES RBL2 HNRNPA1 IFT122 CUL4A FAM3B AP000640.1 WWTR1 ARHGEF39 H2AC8 ABHD17C
HSPB8 KIAA1328 AGAP3 ENSG00000263063 PPIG AL353600.1 LRRFIP2 LOC101929408 SLC50A1 ARAP3 AFTPH LINC01139 AMMECR1L FEN1 STK11IP RNVU1-22 CORO7 CHUK ENSG00000261295 RTCB EDRF1-DT POLR1F TFEB AF111167.1 B4GAT1
ZNF428 EPRS1 BAG3 VTRNA1-2 LINC03041 GATC USP33 DTX3L CLDN8 AC211433.2 ENSG00000257221 CES2 TENM2 LGI1 CCDC83 TATDN2 SYAP1 KAT14 LINC02356 VPS39 ENSG00000205579 PPIC CES4A NECAB3 NLGN2
ODAD3 MEMO1 HJV SFI1 SAG LINC01551 HSPE1 ZNF782 AC116351.2 ENSG00000283411 YWHAEP7 FLCN LINC03122 ENSG00000216378 SSBP1 NIPAL2 ZNF276-AS1 JUP OR9G1 ENSG00000258273 ATP12A ZNF816-ZNF321P LENG1 SERTAD3 ERBB4
BZW2 SEMA3D MIR4422 LINC00114 E2F5 RMND5A RPL35 NRAS RPL9P14 PSMA1 ARHGAP15 ST7-AS1 ZNF114 LMLN MIS12 RNF19B MT-TP SIVA1 AC090607.5 WHR1 GDNF SLC47A2 CNTNAP2 PRPF40B ENSG00000186448
KANK2 KCNC3 FLYWCH2 ICE1 PFKP GRHL1 MIR7854 RPL15 TERF1 NCOR1 SLC66A1LP ENSG00000257303 AC068580.1 RNF19A KRT13 ENSG00000235549 ANKRD18EP AKAP11 ZBP1 CCDC137P1 CIROZ RNU6-1281P MTOR PTMS ENSG00000267002
ABALON LYPLA2 DGAT1 PAWR ABCC5-AS1 GDAP2 PNPLA6 CTSO PSMD8 ENSG00000272741 SYPL2 HSPA8P3 NCAPD2 NIPAL3 SDHB KYAT1 APCDD1L ZNF395 AC124067.4 C1orf52 AC018761.2 ENSG00000274605 MYL6 ATAD3B COL27A1
AC011468.5 EIF2S3 BNIP3L AMELX ALG14 ZC2HC1A IFI35 CEP295 SUCLG2 CAPRIN2 LOC102724087 RPS15AP30 ZNF528 R3HDM1 TLE1 STUB1 KAZN RASGEF1C BICRA POLG SPAG1 ENSG00000268870 AGGF1 ENSG00000270136 SNRNP40
RDH10-AS1 TMCO4 AC130343.2 PHLPP2 ENSG00000243802 BMS1 ZBED5-AS1 RASGRP2 ENSG00000243193 IL18R1 STIM1-AS1 ASAP2 AC107884.2 TUFMP1 RBM11 ZNF689 ENSG00000269014 MIR647 PCBP1-AS1 SNHG19 KANSL3 LOC124905134 BBOF1 PSMD9 CLDN10
PGAP1 ENSG00000268744 MIX23 FBXO32 SLC67A2 TSEN54 FBXL16 SCGB1D2 MICAL3 USP12 ZNF839 APLP1 ENSG00000219159 SLX9 AP001062.2 VDR UBE3C SNRPE EPC1-AS1 ST8SIA1 SNX6 ENSG00000258569 ZKSCAN8 ABCA12 L3MBTL2
MXI1 ENSG00000278013 TSLIG1 FAP AC120024.1 ENSG00000270024 PDXDC2P SLC25A24 SEPTIN7P9 MKRN2OS LLGL1 MAT1A PACS1 ANKRD31 ENSG00000273784 CLCN7 ENSG00000226386 LINC00507 PSMD6 NETO2 B3GNT7 NUDCD1 ENSG00000279752 UFD1 LIMS1
INTS12 HAGHL RNU7-27P ATF3 ARHGEF3 ENSG00000271543 LOC100287148 CFAP410 DGAT2 CRIP2 TNK1 DOCK7 SEC31B BHLHE40-AS1 COPS4 ENSG00000264545 HES6 MIR3914-1 CIB4 ENSG00000265031 AC108751.4 DYNLT2B PBX1 EEF2K LOC124900637
MRPL53 NGF EFNB3 CT70 KIAA0930 ENSG00000275630 VESTAR MME ENSG00000258689 PTGES2-DT SLC38A4-AS1 PLEKHF2 ENSG00000203804 GPSM2 LINC01350 ACE AC004817.3 LRIG3 AL160313.1 GLS DMTF1-AS1 PKP3 VARS1 DGKE USP54
LSS ALDH3A2 AL031595.2 ABR AL356652.1 TUBE1 VHRT AC012560.1 ENSG00000248682 TNRC6A SLC12A8 TRPM1 RPL5P7 CEP192 DIPK2A GLTPD2 ZNF836 DBF4B CDK5 ENSG00000259441 EP400 ENSG00000269680 RNF145 PNO1 NSMCE1
FGGY MRPS2 GYS1 ULK1 MT-ND4 HMGN1P33 IRF6 CCDC137 KLHDC1 SF3B6 CHRM4 RFX2 TMEM64 RNF141 MRPL32 C21orf58 SLC9A5 RTN1 STK3 AC010336.3 PML ARPC1B ASF1A MFN2 ENSG00000249240
HILPDA DGKA NXPE3 DNMBP ALMS1 ADGRG1 CDIN1 PITX1-AS1 SPDEF TBC1D12 STYK1 ZNF200 MIR4664 BRAP SRP72 MIR6781 SLC39A1 MIR3142HG AL132655.1 AC017083.1 LAMTOR2 PCNP TXNDC11 C1orf162 ENSG00000280003
STK39 AC254629.1 AC012409.1 FAM120B TTC14 AL139384.2 PGR SLC2A8 MLXIP ENSG00000251461 ACAD8 CRIP3 SS18L1 ARHGAP27 ZFPL1 AL133410.1 LOC112267992 DLG1 TNFRSF12A CEP120 MEF2C-AS2 EIF6 SLC6A9 NSG2 RFX6
PIP4K2B ENSG00000272693 NMNAT2 MTMR3 KCNC1 CAMSAP2 RAB19 CALCOCO2 HIVEP1 ENSG00000240063 LRRC28 EIF5 ENSG00000203546 AC092119.3 SLC35D4 GATA3-AS1 AL442128.2 PPP1R18 SNORD101 ENSG00000228293 MIR1208 DUSP3 ZYG11B TAF9 KIF13B
GHRHR C1orf216 HPS6 GYG1 MGAT4B GTPBP6 TMEM203 UQCC3 RBMS3 FBXO21 GTF2H2C RNU11-6P EPHX3 ELL SNHG5 DCAF15 ENSG00000167774 WASH3P FURIN DCAKD LIPT1 DHRS12 AC015813.4 TMEM230 RAB34
Z99943.1 NFU1 ENSG00000226900 AP2A2 WFDC13 ENSG00000267113 PHTF2 KDELR2 ZMAT2 CC2D1A AC135178.6 FSAF1 MAP3K21 HSP90AB1 PSMA7 PTCD1 AC012065.1 CFAP91 WDR12 ENSG00000277718 PAX9 PLSCR1 WTAPP1 LINC00327 ATP5F1C
ENSG00000264488 SF3B2 BCAR1 KIRREL3 NUDT9 FKBP4 ENSG00000229140 MTFR1 DAP3 SLC2A11 ATG14 IFT54 C16orf95-DT KLHL7 COQ2 NSUN6 UBL5 ZNF443 ARFRP1 ENSG00000259556 TMEM223 USP34-DT ENSG00000227398 NCAPG AF124730.1
PIGS ENSG00000229647 COP1 ENSG00000256206 UGDH-AS1 RFESD ENSG00000254367 EFHD2 NELL2 CCDC149 AL135902.2 BAG2 DSN1 AL157392.3 PWWP2B CFAP61 RELL2 GCNT3 LINC03036 AP4B1 RAB20 ADAM12 GIT2 UNC79 POMT1
AL512274.1 AL356489.2 NCAPG2 ENSG00000279488 HCAR1 BCL2L11 GPRIN2 PANK1-AS1 SIRT3 AC087392.5 ENSG00000229539 HMG20B TMEM138 IL12B ZNF75D BMP6 POFUT3 HDHD5 MED23 SGPL1 UQCRFS1-DT AC005962.1 CNKSR1 ARID5B F8
ZNF606 TMEM109-DT ANK1 TRADD IL23A SLC20A2 FAM86C1P RGS6 TMEM115 RBM20 ENSG00000283000 GALK2 SLC10A1 ENSG00000233509 HLTF SSBP2 CD22 RNU4-41P MRPS23 ANKRD2 ATL3 ZWILCH MON2 APBA2 GSK3B
PACRG-AS1 ANKRD53 SPOP ENSG00000229334 NUP62CL ENSG00000245526 AL122017.1 TUBA1C GPER1 PSMA3-AS1 TMEM171 LOC105369908 BRMS1 RTKN ENSG00000258311 DDX3X POT1 RNF103 LSM5 MYO18A RASSF1 SETD1A SCAMP5 HMGN1 MEX3B
CPT1A TBC1D1 HS1BP3-IT1 NUDT16L1 ENSG00000248337 ENSG00000203709 C15orf61 ENSG00000249116 AC093677.2 SNAI3 ENSG00000259943 HADH AKAP2 TIGD3 PABPC1L AC015726.2 AL022724.2 LAMA5 EIF2S1 RBBP6 KCNQ2 ENSG00000270673 ENSG00000244358 H2AZ2 TRAP1
AP4S1 STK4 TBCB RSPH4A DAB1-AS1 ARHGAP26 COX5A BNIP1 AC099508.1 MPDZ ABCD1 PEX5L EXOSC1 MRPL37 HEXA FAM161B RSRC2 IL27RA ENSG00000272172 GANC SPMAP2 ENSG00000279917 TLK2 ATXN7 MIR548AL
RALBP1 UBE2E1 STK25 MERTK FASTKD3 SASH1 FSD1L FBXL6 ERI1 DOCK6 ENSG00000267332 NUP58 USB1 SPPL2B GRID2 CCSAP UBA6-DT GMDS-DT ABCB8 MCM10 ASS1 PRLHR TOMM20L PIGX ZNF148
MIR5091 SYMPK NECTIN1 PLAA SNX10-AS1 ZNF266 RGMB-AS1 LINC02256 DNAAF4 ENSG00000257488 ENSG00000260007 LOC100130801 RPRM MICB NDUFS5 WDR89 ENSG00000158169 EIF3B FTSJ3 TACR3 MCPH1 ENSG00000255517 KRT39 PLSCR2 GGA3
PPP1R3D AC083864.1 ATP6V1C1 CCT3 APOLD1 ERC2 KLHL18 CCNK FRG1 CEP70 CYP4V2 SPA17 NCS1 KIFC1 CFAP418-AS1 ARSA HMOX2 AC135048.3 ENSG00000228782 PARP1 MCM8-AS1 NDUFA9 KLHDC8A RNF6 CLDN24
TLCD1 ARHGAP32 PPY TERC BCAS4 CDH5 GAD1 AC019349.1 ITPKB AL596325.2 CIAO1 NEDD4L ENSG00000269741 POM121 ZFTRAF1 SKA2 LYSET ZNF324B ST3GAL4 SMIM35 MIR8071-2 AP2M1 MIR6888 MEGF9 AC123595.2
SNRPD2 FAM111B AC004233.2 AC008494.2 VMAC INTS6 ZSCAN10 SLC46A3 ENSG00000239453 U62317.1 WASHC2A NT5C3A UPK3A MYOM1 BCAR3 PDZK1IP1 PRMT7 ENSG00000250222 VAX2 LINC00330 DAAM1 E2F7 ABHD11 AL137009.1 ENSG00000237074
CTTN CLCN6 TMEM92-AS1 SHCBP1L AC009478.1 MTRF1L NLRP2 DRG1 RPL36AL MED12 PSMB8 AL391262.1 TMEM164 HBEGF FBXO38 ENSG00000235370 SNAI1 BMPR1B ENSG00000230457 S100A5 CMPK1P2 ST20-MTHFS ENSG00000204429 GTF3A IKZF4
SNX30 RB1CC1 NME9 GGTLC4P PRUNE2 LINC01098 FAF1 DNHD1 PGAM1 INPP5J SORT1 SNORD35B LINC02009 ENSG00000223935 AC005392.1 ALAD GCLC Z93930.2 EVI5 AC073321.1 AC007686.2 RBM18 CHMP4B SGTA LOC100129607
RNF208 SLC35B3 ENSG00000235685 UCN RNY1 CENPP HSD17B2 FABP5P3 C19orf47 WRNIP1 COPZ2 ZNF324 MAPT COL14A1 PABIR1 ENSG00000227438 INTS10 LURAP1L FLJ13224 PRKCE SCUBE3 ZRSR2 SLC26A11 NAA60 CRYZ
SLC13A5 LDB1 KCNJ2 EPHB6 ZNF497 CBLB SRPK1 ATOSBP1 KRT7-AS AKAP8L AKR1D1 LUC7L3 RAD51C ENSG00000224358 THBS4-AS1 LAMTOR5 LACTB2-AS1 LARGE1 AL136376.1 ACKR2 IFTAP ENSG00000244310 TACC1 AHI1 DCAF7
SLC9A7P1 ENSG00000004866 SAMHD1 SCAI LRP10 IDI1 GNB2 VPS72 CAD PANK2 ADNP MT-CYB AL355472.2 KCNQ4 RETREG1 PDGFA SPDL1 RNU2-31P ATP2C2 BAK1 CPQ ENSG00000227492 ROBO1 CHPT1 ARRB2
DPH6 GPNMB XRCC5 ENSG00000279410 MFGE8 SLC2A1-DT LOC101927377 THBS3 LINC02289 RAET1E DKK4 ENSG00000242136 ENSG00000266149 OIP5-AS1 CLTB LINC00513 MPZL3 PLEKHA3 ISCA1 PLCL1 MYO9A-AS1 SDE2 HIST1H3C SLC45A4 SF3A3
ENSG00000244061 MAN1A2 MTMR8 ATAD2B DERL2 ENSG00000279610 ARHGAP29 SKAP2 MIR9-1HG DICER1-AS1 RIPK4 HRCT1 ENSG00000224484 SLC17A5 AC084018.1 ENSG00000236208 ENSG00000234076 MEPCE GHRH FHAD1 ETNK1-DT TXNL4A MIR4293 PPP1CB CHIC2
ENSG00000279579 ENSG00000228835 ENSG00000224167 CELF3 PRRC2C RNU7-50P SDR9C7 PTAR1 B3GAT1 TECPR2 DZANK1 ZC3H12A DDX39A ZNF850 MCM7 ENSG00000242242 ENSG00000237017 LINC02710 FAHD2A AFDN GATD1-DT ENSG00000270562 HNRNPH2 GNA15-DT CRISP3
ZBTB7A CENPW ENSG00000221990 UQCR10 OCIAD2 UBE2Q2 NCOR2 MSH3 HOXC12 AFG1L RASIP1 JOSD1 C1RL-AS1 CHAMP1 MIR2117HG SAMD14 ENSG00000219681 ZNF217 ENSG00000225442 ENSG00000258677 ATP5ME ENSG00000272663 OARD1 LY6K DARS1-AS1
MAPKAPK2 SH3BP5-AS1 BTNL9 RN7SKP290 MAP1S MX2 TMEM177 AC092634.4 RBMY2MP ENSG00000275646 RICTOR TRPC7 FUT2 KCTD6 ERBB2 WAPL-DT ENSG00000283515 NRXN2 SLC43A2 PRRT2 AC091946.1 GUSBP1 CHCHD10 THAP12 NUDT8
SERPINA11 SART1 R3HDM2-DT ATIC DRAXIN RNU5B-1 ENSG00000241456 UNC119B ZFP30 AC087521.3 NPHP3 NEURL2 ENSG00000279120 THUMPD3 MIR4787 SEMA3F ENSG00000233070 MUS81 LCDR XK TP53I13 ZFP36L1 CHRNA6 SOS1 MTPN
AC012307.1 PPIH ENSG00000247735 ENSG00000264860 SERPINB5 TMIGD3 KAT5 SEC61G-DT ZNF687-AS1 CKMT2 TGM1 OBSL1 ENSG00000260776 FHIP2B AL391069.3 AC073314.1 TRIOBP WASL-DT ZFAND3 ABCC5 ENSG00000245958 TGFA SAMTOR ENSG00000235338 IKZF3
TEC INTS1 HES5 MIEN1 ZBTB34 SGO2 SCAMP4 C17orf114 RPAP3 ENSG00000248637 LRP3 IGFL4 ZNF638 PFKL DYNLT4 AC137834.2 ALG11 MCL1 NDUFS7 SERF2 SERPINB7 HEXA-AS1 IVNS1ABP ENSG00000244560 MICU1
CDC20B ZZZ3 ZNF503-AS1 RABGEF1 NXT1 LINC01273 TNFSF13 SF3B5 WARS2-AS1 FADS1 LOC105370645 DSTYK VPS13A NDUFB9 NRG2 RNU1-32P AC034102.3 NDEL1 AC011337.1 ALG10B SLC1A4 FAM151B-DT AC098850.2 MIR4492 CHAC1
SLC5A1 ZSCAN32 TMA7 ENSG00000253660 ANKRD11-AS2 MOV10L1 MPV17 RNU6-406P GOLGA3 ENO4 CAPZA1 LOC105369167 ZNF566 CHD4 MIR4440 LINC00662 WDR91 ALDH16A1 SMG7-AS1 ENSG00000257599 BHLHE40 RPTN ENSG00000267737 RUVBL2 AC128687.2
FANK1 AL356488.2 ZNF500 NEDD8-MDP1 ACYP1 ENSG00000258404 ENSG00000179362 ENSG00000235060 MRPL27 PGAP3 SLC35C1 ENSG00000283253 C3orf38 CCDC125 SLC27A2 KRTDAP RNA5SP124 ELOVL3 LCORL CARD9 TSTD1 ADAP1 CFAP221 SGK2 ELF1
SYT11 ACTR1A EEF1A2 ENSG00000267827 LMO7-AS1 ENSG00000255198 BMERB1 EPS8 DNAJC17 MFF TMEM219 FAM220A BCKDHA GDAP1 TACC2 ZNF584 NFX1 ZW10 PLA2G4F ENSG00000213087 DIMT1 RC3H2 NPAS1 MASTL NCAPH
CCNJ RPL39L TSSK2 RIOK1 ENSG00000276087 FBXL12 MTMR4 ENSG00000273084 SGK3 GSTO2 ENSG00000279840 UBE2D3 IRS2 DSCAM-IT1 ENSG00000249141 FRMPD2 MIR4661 ARF4 RAD50 LINC02028 TAB1 WNT1 AP000755.2 GMNN DCDC2
TLL2 RBPMS ENSG00000236751 ENSG00000227038 BCL2L2 TREX1 AAGAB ENSG00000228236 NELFB ENSG00000176700 AL049840.4 SARS2 NR2C2 ATOX1 CEMIP2 MRPL46 AFG3L2 PKIB ARAP2 ORC5 LBHD1 PSMD12 DPAGT1 SPINDOC DNM1
CCDC174 TPSD1 EPOR EXO5 PJA2 BARHL1 TMEM11-DT EPB41L1 AC022098.4 ENSG00000272853 ENSG00000200084 SMIM10L1 TSHZ1 ORMDL1 UBA52 BCS1L RPL7L1P8 FRS3 ATP5PO ZNF878 UBQLN2 THOC2 ZNF568 ZNF345 TAF15
NEK11 U7 LACTB LCEP1 SETX AL138963.4 PGK1 AC122694.1 ENSG00000259685 RREB1 ENSG00000255159 LINC01359 PKN2 RWDD2A H2BC13 ENSG00000273025 DNAJA2 AC006947.1 ENSG00000256448 TLN2 RHOU ENSG00000258358 KICS2 NUBPL PPP4R3B
LRRC1 AL512488.1 RNF115 SRF ADGRE2 PRNP NBPF1 FGF9 STON2 ENSG00000259675 ACER3 HIF1AN SLCO2B1 ARMC8 ABCA2 IQANK1 CHCHD6 BUB1B AP1S1 TMBIM6 DEPTOR ENSG00000069712 LOC124900559 GUK1 RNU7-134P
LINC02610 FDX1 FBXO22 DNAJC13 DNAJA4 POF1B ENSG00000279093 NGRN TMEM128 SLC25A17 UTP25 RAB6B CCNA2 ENSG00000237550 SDC4 TBCEL LOC112268032 AL592430.2 CHTF18 TEX15 UBE2Q1 MRPL49 THEM5 AC093904.1 ULBP3
MLX SHMT1 FBXO34-AS1 GH2 ENSG00000248015 BAZ1A SLC4A10 COSMOC MAP3K2 SNORD43 ENSG00000276805 GNB4 LOC105370532 HNRNPM KCNK6 NPHP3-ACAD11 MCM3AP-AS1 TCEANC2 AC026202.2 ENSG00000279650 ENSG00000254271 ENSG00000241621 SDK2 EXOSC3 MIR618
ENSG00000272081 SYNE3 ROR1-AS1 RNU6-7 CROT ENSG00000259788 VLDLR-AS1 ENSG00000251301 MYO10 LINC02200 RN7SL672P ENSG00000267591 PPP1R35-AS1 APPL2 TMEM158 CPVL NABP2 DLL1 BSX TMEM95 TSPEAR-AS1 VRTN CARMIL2 AC246785.3 GARIN5B
Z98752.4 NRK ELFN1-AS1 ASAH2B MAN1B1 POLB GAR1-DT ENSG00000226942 SLC4A8 ENSG00000269026 BCLAF1 TMTC3 BRINP3-DT AC009126.1 EEF1A1P23 HIGD2B AC013731.1 GTF2F2 DCSTAMP FBXO46 FLVCR2 ZNF518A MIR3926-1 EMP2 GAB2
GNG8 HAMP TMSB4X ATR TTBK1 PDAP1 RAB5C TUBA1A SLC25A44 NELFA TRIM38 IL6ST MIR1255A RUNX1T1 RNASEH1-DT ENSG00000276528 MCPH1-DT AC097532.2 AL135905.1 SMG7 RAB23 GLTC1 PRKRIP1 LINC00462 PFKFB3-AS1
ENSG00000267001 MYRFL HACD3 SBDSP1 ZNF774 LURAP1L-AS1 NADSYN1 ENSG00000236318 CHLSN SUV39H1 SPOCK2 PNMA1 FASTKD2 ENSG00000254286 RPS20P28 SNED1 ENSG00000255115 LAPTM4B AADAT FKBP11 RIC8B OR8X1P CFAP69P1 FO680682.1 FDXACB1
RANGAP1 LINC01999 ZP1 SCNN1A LOC101928008 LRR1 MTX2 WBP2 SLC6A1 PLOD3 ENTPD1 ENSG00000255257 HUWE1 MYL12A FXYD6-AS1 LINC02980 FEZF1 SNX31 NELFCD MIR4432HG WFS1 ENSG00000248538 IFNL1 ENSG00000234678 ENSG00000250299
SUSD3 KCTD4 ENSG00000223745 CALML5 C3orf52 TRAM2-AS1 ENSG00000238045 TMEM218 SNORA38 SUGT1 WFDC2 RN7SL665P GDF5 CSTF3-DT RAB7B ACTR6 SLC7A11 RAP1GAP2-AS1 ANKRD54 IL20RA TMEM70 C1QL4 PRDM4 NCAPD3 TMEM187
USP11 NICN1 ABCF2 ENSG00000230185 MIR4766 ENSG00000255166 ERVW-1 CYB561 ENSG00000263934 BCCIP HILPDA-AS1 ZNF536 HEXD COMT ETNK2 STPG1 LRRFIP1 RIDA B3GALT5-AS1 CCDST ENSG00000231648 ENGASE GGTLC1 KRTCAP3 RORC
FRMD5 PSMB6 LINC00112 HOXB7 CAV1 ENSG00000115239 GABRA3 SART3 ZNF33A CRELD2 TMEM26 IFFO2 ZNHIT3 RPS6KB1 AC006213.2 NEIL2 ZNF286A DNASE1 ZNF236-DT SRD5A3-AS1 SLC45A3 SIX2 CRLF3 FHL3 HSPA2
ENSG00000269533 MPZL2 AL008635.1 ENSG00000259288 RIGI EIF3E XRCC6P5 NPTX2 CHERP ATF5 MIR3913-1 MIR5707 SYT9 MIR132 ZBBX RIMOC1 HSD11B1L UNC50 C1orf116 BX322234.2 BAHD1 ENSG00000229388 AC022509.4 KLRK1 ARHGEF2-AS2
LHX2 H2BC6 ZNF740 MIR3174 PALLD RNF126 CACNA2D4 EMC2 OGFRL1 NIPAL1 ENSG00000230990 STRN4 ENSG00000276958 ENSG00000261485 ENSG00000259595 NPAT CHSY1 CFAP20DC CHORDC1 PDXK CARM1 ENSG00000227836 CLDND2 LINC01992 ENSG00000280265
GIT1 SETMAR ENSG00000258774 FXN SCRN1 ENSG00000261612 UXS1 RNVU1-21 NUPR1 RAB2A RPS15A RPRD1B ENSG00000237945 MAP2K4 SNX8 NME1 BET1 RN7SL198P BOD1 ENSG00000280225 C1QTNF5 MED29 BPNT2 EPHA6 LOC100419318
ENSG00000272645 AL356311.1 AL121820.2 CDK16 RNF32-DT SNRNP35 ANKRD11 RTEL1 P2RX6 CDCA2 AC006058.3 PEX13 SGCA EPHB4 ENSG00000224897 C15orf40 APP GPR15LG TEX52 ENSG00000260944 NBPF25P THPO SLC25A33 RNU6-8 EFHD1
LRRC45 DLAT MIR191 DHRS4 NRDE2 KCTD1 SPINT2 TRIM29 ARID3B TTC12-DT ENSG00000187695 ENSG00000259404 ENSG00000229213 MT-ND6 ENSG00000238223 BCL2L2-PABPN1 MIR6776 IBA57-DT C1orf122 LOC124900217 CENPO MORF4L1 AL357127.1 AL109614.1 EXTL3
RFX4 BIN2 HDGFL2 CLASRP SLC30A6-DT PIK3CA-DT LOC124900375 TJP3 LAMA5-AS1 GNRHR2 ENSG00000269307 BTBD9 ZCCHC2 SIDT1 SREK1IP1 VPS4A SEPTIN9 ITGB6 DHRS11 ZFP36 RELCH LSM11 GALNT1 ABHD1 PSMC1P11
ENSG00000236542 LOC100129554 ACTR3C TPCN1 ENSG00000248092 CNP FAHD1 SACK1D ENSG00000188002 RALGPS1 ZNF121 NCKIPSD DBP HEBP2 CDH8 RDUR KSR1 GFM1 AVEN AKAP1 NDUFB10 LINC02985 LOC101929566 EIF4ENIF1 LUCAT1
NVL TTYH2 MYZAP TMEM234 SORCS2 TRAF6 TRIM22 EXD2 TBC1D22B PAFAH2 LETM2 FBF1 COPA ZNF45 ZHX3 WNT11 SUGP2 ENSG00000256913 NR6A1 SLC29A1 LSG1 TEN1 FBXW5 LINC02815 STK11
KNSTRN ACOXL RP9 RABL6 EXT1 AC009097.4 DNAJC9-AS1 ARX MAP3K2-DT AC010201.1 ANKRD26 ENSG00000278400 AC124944.1 TEX9 PPP3CA CLBA1 GALNT10 ENSG00000233058 WDR73 PRPH GALNT4 SIRAL1 RNF44 ENSG00000249085 ENSG00000254854
NUF2 ENSG00000252139 C17orf67 ZBTB4 AC016876.3 AC131235.3 WDR53 SDC2 ENSG00000228288 ZNF860 BSG ATG4D C1orf56 ADAMTS10 DMAP1 LOC124900364 TMEM154 TLCD4 C9 SERPINA3 LRRC8B ENSG00000263293 UNC5CL HMMR NGFR
ENSG00000243810 MCMDC2 ENDOG AC104777.2 FAT1 THTPA FMNL3 ENSG00000259115 AC006357.1 NEUROD4 AC005162.2 KRT80 AC019254.1 ENSG00000255292 DDX54 HAP1 TMEM183A CES1 ZNF736 RPS17P6 LGALSL LOC642361 MR1 XPOT ADRM1
LOC105369187 ANKHD1 ENSG00000280426 LRRIQ1 DRAM1 LRP11-AS1 CFAP20 AK9 PCGF3 ARHGEF28 SAYSD1 CCDC89 ENSG00000258048 ADORA2A ZMYND11 PALMD MALAT1 MPDU1-AS1 ENSG00000223635 CHGB CENPA THEM6 ZKSCAN1 IDUA ZNG1B
ECE2 ABCB4 BRCA2 ENSG00000263887 MIR6811 SEPSECS ENSG00000272869 ENSG00000236255 GLRX2 CARF LINC00365 URB2 ALG1L2 ENSG00000255342 MEAF6 STARD3NL NBPF11 TAB2 ANKDD1A C10orf53 HNF4G EYA3 JUND ARL2BP ITPKA
CT62 MARCHF4 ENSG00000224616 ENSG00000236514 ENSG00000215158 BTBD7 USP2-AS1 VCF1 ATXN2-AS FZD6 ENSG00000221031 FAM25A ITGA9-AS1 S1PR2 ZNF582 ERCC6L2 AL355075.4 HIGD1AP6 NFIX EIF2AK2 GHITM DEXI ENSG00000186301 DNAJC10 GTPBP1
LAD1 PRCP DPY19L3-DT GRK4 ENSG00000260479 PER2 VGF USP39 CFAP100 AC006435.1 TESMIN ARHGAP22 NFE2L3 LINC02389 CENPE SCRN3 TTC21B RMND1 LSM4 SLC25A16 GRK6 AJ011931.1 MEIS1 AL353708.1 MYL12-AS1
ZNF528-AS1 AC016257.1 TIMM22 RPS21-DT CLPB ANXA5 HISLA DUSP12 FANCE IMPA1 ZNF444 TMEM39B ENSG00000176912 PAK6-AS1 THADA ENSG00000267748 CTSA AL008718.2 BCAP29 TUSC1 SPATA33 WWC2 YIF1A ZNF589 PHLDB1
LINC02620 MTUS1-DT CCDC184 FIBP SECISBP2 PFKFB4 PCDHGA10 CFAP418 CEACAM19 NEK1 ENSG00000229931 AC114489.1 WDR83 MDK LRP2BP HOXC10 LRRC41 RNU6-410P MTHFS ENSG00000236894 ZBTB47 SLFN12 B4GALNT2 FKBP15 GCLM
ENSG00000231926 AC006238.1 PRRT3-AS1 AKR7A2 ZNF865 AC233280.1 AC105105.4 ENSG00000277108 ENSG00000257327 BOC MIMS2 ENSG00000213160 MEX3A PI4K2B ITPR1 AGTRAP GLG1 ENSG00000279253 L3HYPDH SNORA26 NMT1 CRYZL1 DACH1 MXD1 ENSG00000243479
TBC1D19 NPM2 ZCCHC17 RPL3 CCNO AC027682.6 PCDHB1-AS1 TRMT44 MYCBPAP RASGEF1A NPIPB8 DHX30 AL161421.1 EMILIN2 ZNF823 YOD1 APBA3 ACSS1 AC026202.3 ITGA2-AS1 AC005901.1 GABRP ALS2 HUNK ZFP41
ZFPM1 EEF2 XPNPEP3 ANKRD1 HPCAL4 ARHGEF25 ASTL AGBL2 ENSG00000243024 SEMA6A MON1A PHF12 ENSG00000242797 EPCIP-AS1 RPL17P36 AC011500.3 EGLN2 FCRL2 MPHOSPH6 PTPRG CTDNEP1 ZNF768 AC016405.2 EIPR1 AC092807.3
SYNGR4 MTCO1P3 METTL9 GPD1 SNX29 RPS18P3 AL136131.3 VSIG10L TMEM97P1 IMPACT CEP250 SLC1A5 RPL8 CDC42BPB COLGALT1 AC007834.1 AQP5-AS1 LINC01082 AC027449.1 LOC105374308 NMBR PRKCSH NFE2L2 UBR4 MYO9B
MDH2 RHBDF1 LOC100271832 TAF1C HCN1 GPANK1 HSPB2-C11orf52 FDXR PTPRF CENPU SOX5 LINC00454 ACAN RPP21 TGIF1 TNFRSF10C AQP4 NINJ2-AS1 TDG ENSG00000214289 CEP135 H2AZ1 RPL41 CFAP69 OTOR
ENSG00000223396 CFAP65 OST4 ENSG00000215838 MAP7-AS1 UPP2 RNU6-1021P AL031665.2 ENSG00000223986 DUSP13B SNAPC4 SH3TC2-DT NMT2 FAM216A ENSG00000228175 TPT1 MIF4GD-DT LIN9 CEP15 ENSG00000279581 KCNA1 AP2S1 AC012456.2 LOC124903956 PIGA
RNA5SP157 TRPC6 TMEM130 RPS14P10 AL162311.3 GMPPA SRSF11 SYDE2 NDUFAF7 LOC124904154 ENSG00000257818 SEMA3B TNRC6B KANSL1L TLCD3B TNS4 MAD2L2 HMG20A CNIH1 FBXO33 ABHD12 ENSG00000246560 GALNT12 MYH9 VPS18
PPP1R14B-AS1 SULT1A1 ENSG00000229609 AC104532.2 REST CTBP2 RNA5SP334 CRLS1 UROS UBA5 PHGDH FRG1-DT HELB VAMP7 AK6 XRCC2 IDH3A DCP2 SEC16A RBBP4 AC008403.3 EPHA10 ITGAE SERHL MAFF
AMZ1 ZNF234 PCDHAC1 SCPEP1 ENSG00000225506 CARD6 CMBL MT-ND5 SYNCRIPP1 RPL26P8 TMPRSS12 ZCCHC14 PDCD5 AC034206.1 AC025287.2 ENSG00000213118 TYW5 AL162171.1 SLC24A4 DCAF5 RNF168 ENSG00000259164 POC1B-GALNT4 MIR3147 SATB1
SDR39U1 EIF1B C11orf68 ADCK2 PPIB UBLCP1 RHOBTB1 MIA3 PREX1 DLG1-AS1 PRXL2C SLC9C2 GINS2 FHOD1 PREPL AC084018.2 CTTNBP2 PPFIA3 ALG5 ENSG00000251604 ARL5A TP53TG1 SENP1 SNRNP70 COL23A1
EVL ENSG00000237784 TRAPPC2B WASHC4 MUC15 AP3S1 MPP3 LOC102723566 SERPINB1 TBX3 DNAAF1 SLC39A13-AS1 UBAP2L ENSG00000214439 EME1 AHR ADIPOR1 AL365356.3 ENTPD2 MGAT5 WAS LINC00857 RPS21 MUC4 ATP10A
MTHFD2L SRSF5 WFDC21P MRPS10 AKR1C1 MRPL17 FBRS SDCBP2 GANAB ZNF433-AS1 KCNJ10 TACR1-AS1 VTRNA1-3 IQGAP2 GTF2H5 MAX MIR3649 AL137078.1 MIR4325 PDZD7 SNHG28 API5 ZNF853 ENSG00000224988 HEXB
AC011498.1 LINC01605 ENSG00000253455 NIPSNAP1 ZNF341-AS1 ENSG00000250519 ARL14EP SUGCT-AS1 NUTM1 LSM8 RPTOR BCL2 ZSWIM8 TUBB8P7 RTL10 AL118558.3 METTL14 AP001432.1 RPL13P5 KCNAB1 TSC22D1-AS1 NYAP1 CDC14B KLF4 GPT2
EZR NEURL4 ARMC1 THAP7-AS1 STK24 KIF6 NTMT1 RFC1 RNY4 ENSG00000204860 ENSG00000258568 Z97192.1 LIMS2 COG5 ZNF239 ZNF93 PIK3CD MGP UBAC2-AS1 ENSG00000272677 GPR37L1 ANKRD34A TAGLN2 ZNF793 ZNF224
ENSG00000279753 COPS8-DT ENPP4 TGFBRAP1 ENSG00000229068 ARPC2 TRRAP OVOS2P GPX8 RAD21-AS1 EMP1 TCEA3 PRPF3 DLX2 TMBIM1 PIM1 TRMO DMPK CAPN2 WDR26 ENSG00000231747 XYLT2 MRPL20 KLHDC9 DRC10
GXYLT1 MYO3B-AS1 KLHL36 SRPRA GIPC1 ZNF579 PPP1R16B AP005057.1 CLUH MSL3 ENSG00000256637 GEMIN7 ACAD10 BLOC1S1 MIR616 DICER1 NEK6 FANK1-AS1 SLC38A2-AS1 ENSG00000273004 GADD45A THRA NAV2-AS3 CSAD MYBL2
LOC105374780 MAPT-IT1 FNDC3A ADGRF3 MAPKAP1 PHACTR4 CDK9 SOAT1 ENSG00000247199 PANK3 COLCA1 AC011374.1 ENSG00000273541 LOC101929609 AC010401.1 AC099314.1 UBQLN4 KIF21A ENSG00000279539 WDR33 MIR548AJ1 LOC107986448 ALDH6A1 PAM CACNG6
AL160291.1 USP25 PRKCQ RGL2 PDCD2 RAB6A ITPRID2 ENSG00000237054 ORAI1 MCM3AP VPS8 G6PC3 ENSG00000237637 FBXW11 AL358176.1 TOLLIP LINC01564 PCBD1 MOGS MST1L GASK1B-AS1 LINC01849 H3-3A RPS18 ENSG00000196951
CRY2 KLLN ENSG00000217825 ENPP3 ZNF205 TTC19 AC016027.1 VPS37C ZCCHC24 LINC02870 ILF2 CPNE2 DIS3L-AS1 ENSG00000175170 AC022182.1 PPP1R7 SNHG25 ENSG00000214759 IRAK1BP1 AC010336.1 ALKBH8 RAD21L1 SLC19A3 ENSG00000234177 SIRT7
SNORA78 ABCC10 AC079174.1 DENND2A PTPN13 MPO ENSG00000274197 AP000997.2 H2AZ2-DT ENSG00000229582 SGF29 TAF7 IQCK GSDMD DCTN5 TATDN3 VAMP3 AL162386.2 B3GALT9 AMOTL1 ANKRD9 AL772155.1 DDX50 FZD4 CDH24
LPAR5 SLAIN2 SET GCC1 ETNPPL RASSF3-AS1 TOM1L1 DHRS4L1 NORAD HCG18 MRPL19 LRP12 KLK9 LINC00469 METTL25 ID2-AS1 SMTN ENSG00000228248 SNORA21 CPAMD8 FAM131A PRKCI RAB25 SSPOP CCAR1
FNBP4 GSS CNOT6 CBX8 ELAPOR1 NFATC3 AOX1 ADAT2 LINC00543 ENSG00000281348 ENSG00000182621 DELEC1 MPC2 MED15P6 PAK2 PLAAT3 NBPF19 ENO3 MIB2 H2BC26 MRPL50 C12orf75 AGA AC100778.3 LOC100419046
PDIA6 AL445685.1 PPP2R1B DEPDC4 COCH CTNNA1 POU6F1 NPY1R RMP24 ENSG00000227141 AC009061.1 DNAJC27-AS1 RFFL YIF1B SNORA17A LINC02652 ENSG00000257921 COMMD5 RND1 RPL23AP5 TDP1 ENSG00000234614 UPF2 ACAA1 UPK1B
ZNF165 KCNK2 ENSG00000280177 ENSG00000215154 ESRP2 LIPT2 FBXO25 CCT6P1 SVIL-AS1 HSPB6 AC025280.1 RNASE12 MIR548S SLC43A1 SLC43A3 KCTD14 MUC1 TRIQK IFRD2 LHX6 LOC100422287 TMEM144 FHIP2A KLHL11 TTC13
C3orf49 AKAP12 EIF4G1 PDE4DIP IGF2BP2 SIRPA ZNF816 DDX59 ENSG00000258411 MFAP2 METTL13 ANKRD24 PNLIPRP1 CD27-AS1 ENSG00000262879 CDK18 NOXO1 SRP9 SPECC1L-ADORA2A NUDT17 STYXL1 AC005225.2 ELP1 PAXIP1 PARP9
